GO term: centriole elongation
Species: Sus scrofa
Database: Gene Ontology annotations
Description: The centrosome organization process by which a centriole increases in length as part of the process of replication.
Identifier: GO:0061511
Parent terms: is a cell cycle process; part of centriole replication
Aspect: biological process
Evidence codes: IBA biological aspect of ancestor; IEA electronic annotation

Genes annotated directly (4):
- C2CD3 (C2 domain containing 3 centriole elongation regulator): involved in, IBA; IEA
- CPAP (centrosome assembly and centriole elongation protein): involved in, IBA; IEA
- POC5 (POC5 centriolar protein): involved in, IEA
- WDR90 (WD repeat domain 90): involved in, IEA
